Gene list: mmu-miR-34c-5p
Species: Mus musculus
Database: Enrichr library miRTarBase 2017
Set type: experimentally supported targets of a microRNA
Resource: http://mirtarbase.mbc.nctu.edu.tw/

Genes (48):
Epb42, Pin1, Dnase2a, Ankrd28, Cenpl, Siral2, Fyco1, Sco1, Dusp11, Mapre1, Nanos2, Atf1, Trim36, Phc3, Wipf2, Med22, Mbd4, Cnnm3, Bloc1s3, Trmt10a, Pofut1, St6galnac3, Sema4b, C8ORF44-SGK3, Jag1,
Ctsa, Bcl6, Notch1, Rheb, Runx2, Smco1, Vps9d1, Vamp2, ZNF317, Rgs17, Tbc1d2, ZNF446, Ubp1, Lgr4, Prex2, SLC35E2B, Shisa7, Ywhag, Cd93, Rab11b, Smad5, Cercam, Vcl
